# inflammatory bowel disease 13

Organism: Mus musculus
Source: Alliance of Genome Resources disease annotations
Evidence codes: IEA electronic annotation; TAS traceable author statement

An inflammatory bowel disease that has material basis in variation in the ABCB1 gene on chromosome 7q21.1.

Associated genes (2):
- Abcb1a (ATP-binding cassette, sub-family B member 1A): implicated, TAS (Abcb1a<tm1Bor>) PMID:9820555 | implicated via orthology, IEA based on ABCB1 (Hsa)
- Abcb1b (ATP-binding cassette, sub-family B member 1B): implicated via orthology, IEA based on ABCB1 (Hsa)

Identifier: DOID:0110893
Synonyms: ABCB1-RELATED CONDITION; IBD13
Parent terms: is a monogenic disease; is a inflammatory bowel disease
